Organism: Homo sapiens
Source: Probes & Drugs

Targets (19):
- ALDH1A1 (aldehyde dehydrogenase 1 family member A1): biochemical pActivity 4.58
- AMPC: biochemical pActivity 5.05
- ATM (ATM serine/threonine kinase): biochemical pActivity 4.4
- BLM (BLM RecQ like helicase): biochemical pActivity 4.75
- CHRM1 (cholinergic receptor muscarinic 1): biochemical pActivity 4.45
- CYP1A2 (cytochrome P450 family 1 subfamily A member 2): biochemical pActivity 4.6
- CYP2D6 (cytochrome P450 family 2 subfamily D member 6 (gene/pseudogene)): biochemical pActivity 4.6
- CYP3A4 (cytochrome P450 family 3 subfamily A member 4): biochemical pActivity 4.9
- FTL (ferritin light chain): biochemical pActivity 4.95
- HIF1A (hypoxia inducible factor 1 subunit alpha): biochemical pActivity 5.2
- KMT2A (lysine methyltransferase 2A): biochemical pActivity 4.9
- LEF: biochemical pActivity 4.5
- MAPK1 (mitogen-activated protein kinase 1): biochemical pActivity 4.4
- MAPT (microtubule associated protein tau): biochemical pActivity 5.15
- MEN1 (menin 1): biochemical pActivity 4.9
- NFO: biochemical pActivity 4.85
- NPSR1 (neuropeptide S receptor 1): biochemical pActivity 4.9
- TSHR (thyroid stimulating hormone receptor): biochemical pActivity 4.5
- USP2 (ubiquitin specific peptidase 2): biochemical pActivity 4.9

Compound: CGP 13501
